# nor-spermidine metabolic process

Organism: Homo sapiens
Source: Gene Ontology annotations
Aspect: biological process
Evidence codes: IDA direct assay

The chemical reactions and pathways involving nor-spermidine, a compound related to spermidine, N-(3-aminopropyl)-1,4-diaminobutane.

Genes annotated directly (1):
- SAT2 (spermidine/spermine N1-acetyltransferase family member 2): involved in, IDA PMID:12803540

Identifier: GO:0046204
Synonyms: nor-spermidine metabolism
Parent terms: is a polyamine metabolic process
